# GOBP_REGULATION_OF_STEM_CELL_PROLIFERATION

Organism: Mus musculus
Source: MSigDB 2026.2.Mm, GO biological process

regulation of stem cell proliferation

Members (60):
Sirt6, Dgcr8, Zfp36l1, Bmp4, Mir205, Hdac5, Tgfbr1, Ovol2, Epcam, Kitl, Vegfc, Nfatc1, Ngf, Fermt2, N4bp2l2, Nr2e1, Ace, Tgfb1, Gja1, Thpo, Ltbp3, Hnrnpu, Dppa2, Kat7, Kdm1a,
Taf4b, Fgfr1, Sox17, Prnp, Sox18, Ncoa3, Mpl, Ago3, Mir702, Cxcl1, Kdf1, Irgm1, Atxn1l, Tbx3, Fbln1, Hmgb2, Eif2ak2, Hmga2, Fermt1, Sox11, Pim1, Mir320, Nfya, Nf2, Snai2,
Ovol3, Yap1, Ccne1, Pdcd2, Tert, Ptprc, Ovol1, Tsc22d1, Septin4, Setd1a

Exact source: GO:0072091
